CHIR-265
Homo sapiens, DGIdb

Targets (4):
- YES1 (YES proto-oncogene 1, Src family tyrosine kinase): DTC
- KDR (kinase insert domain receptor): TdgClinicalTrial
- RAF1 (Raf-1 proto-oncogene, serine/threonine kinase): TdgClinicalTrial
- BRAF (B-Raf proto-oncogene, serine/threonine kinase): inhibitor; CancerCommons, GuideToPharmacology, TdgClinicalTrial
